serotonin deficient WBPhenotype:0000224
Caenorhabditis elegans, WormEnrichr library Phenotypes WormBase 2018

Set type: genes associated with a phenotype

Genes (11):
ain-2, bas-1, basl-1, cat-4, egl-44, egl-46, egl-5, grk-2, ham-2, ptps-1, W02B3.8
